# resistance to chemicals: increased (topotecan)

Organism: Saccharomyces cerevisiae S288C
Source: Saccharomyces Genome Database phenotype annotations

Genes whose perturbation gives this phenotype (9):
- OST6 (dolichyl-diphosphooligosaccharide--protein glycotransferase): null, homozygous diploid, competitive growth PMID:16738548
- DHH1 (DExD/H-box ATP-dependent RNA helicase DHH1): null, homozygous diploid, competitive growth PMID:16738548
- TRP3 (bifunctional anthranilate synthase/indole-3-glycerol-phosphate synthase): null, homozygous diploid, competitive growth PMID:16738548
- YUR1 (mannosyltransferase YUR1): null, homozygous diploid, competitive growth PMID:16738548
- ELM1 (serine/threonine protein kinase ELM1): null, homozygous diploid, competitive growth PMID:16738548
- MSC1 (double-strand break repair enhancer MSC1): null, homozygous diploid, competitive growth PMID:16738548
- AGC1 (citrin): null, homozygous diploid, competitive growth PMID:16738548
- ATP4 (F1F0 ATP synthase subunit 4): null, homozygous diploid, competitive growth PMID:16738548
- BCK1 (mitogen-activated protein kinase kinase kinase BCK1): null, homozygous diploid, competitive growth PMID:16738548

Parent terms: is a resistance to chemicals: increased
